mitochondrial complex V (ATP synthase) deficiency nuclear type 4B
Saccharomyces cerevisiae S288C, Alliance of Genome Resources disease annotations

A mitochondrial complex V (ATP synthase) deficiency nuclear type 4 characterized by onset at birth of horizontal and vertical nystagmus, abnormal primitive reflexes, and tonus dysregulation, followed by fatal encephalopathy that has material basis in autosomal recessive inheritance.

Identifier: DOID:0070462
Synonyms: MC5DN4B; mitochondrial complex V (ATP synthase) deficiency, nuclear type 4B, encephalopathic type
Parent terms: is a autosomal recessive disease; is a mitochondrial complex V (ATP synthase) deficiency nuclear type 4
Evidence codes: IEA electronic annotation

Associated genes (1):
- ATP1 (F1F0 ATP synthase subunit alpha): implicated via orthology, IEA based on ATP5F1A (Hsa)
